Organism: Homo sapiens
Source: miEAA, NPInter precursor

microRNAs (1):
- hsa-mir-451a

microRNA set: ZFYVE19
